Organism: Mus musculus
Source: Gene Ontology annotations
Aspect: cellular component
Evidence codes: IBA biological aspect of ancestor; IDA direct assay; IEA electronic annotation; ISO sequence orthology

Genes annotated directly (11):
- Trbv19: part of, IEA; ISO
- Cd3d (CD3 antigen, delta polypeptide): part of, IDA (part of T cell) PMID:9208839; IBA; IEA; ISO
- Trbc2: part of, IBA; ISO
- Cd3e (CD3 antigen, epsilon polypeptide): part of, IDA (part of alpha-beta T cell) PMID:9064344; IDA (part of T cell) PMID:9208839; IBA; IEA; 1 more
- Cd247 (CD247 antigen): part of, IDA (part of alpha-beta T cell) PMID:9064344; IDA (part of T cell) PMID:9208839; IBA; ISO
- Igkc (immunoglobulin kappa constant): part of, IBA
- Trbc1: part of, ISO
- Trav18: part of, IEA; ISO
- Cd3g (CD3 antigen, gamma polypeptide): part of, IDA (part of T cell) PMID:9208839; IBA; IEA; ISO
- Ptpn6 (protein tyrosine phosphatase, non-receptor type 6): part of, IDA (part of alpha-beta T cell) PMID:9064344
- Tcra: part of, IDA (part of T cell) PMID:9208839; ISO

GO term: alpha-beta T cell receptor complex
A T cell receptor complex in which the TCR heterodimer comprises alpha and beta chains, associated with the CD3 complex; recognizes a complex consisting of an antigen-derived peptide bound to a class I or class II MHC protein.
Identifier: GO:0042105
Synonyms: alpha-beta T lymphocyte receptor complex; alpha-beta T-cell receptor complex; alpha-beta T-lymphocyte receptor complex; alpha-beta TCR complex
Parent terms: is a T cell receptor complex
